# negative regulation of thrombin-activated receptor signaling pathway (GO:0070495)

Organism: Mus musculus
Source: miEAA, GO Annotations indirect mature

microRNAs (10):
mmu-miR-9-5p, mmu-miR-7a-2-3p, mmu-miR-1199-5p, mmu-miR-7a-1-3p, mmu-miR-148a-3p, mmu-miR-340-5p, mmu-miR-706, mmu-miR-34b-5p, mmu-miR-539-5p, mmu-miR-21a-3p
